Organism: Homo sapiens
Source: ChEA3 tissue library, lymphatic
Content: genes co-expressed with the factor in samples of this tissue

Co-expressed genes (300):
ZNF17, YBX1P8, CTD-2083E4.5, BTBD18, IGBP1P1, PPP1R26P1, B3GNT4, FCF1P7, RP11-820K3.4, ANGPTL7, KCNJ9, RP11-349G13.1, SEC13P1, SLC10A2, SPATA32, RP11-144H23.2, CTB-179I1.2, POLHP1, CDCA4P1, RP11-162G10.1, RP11-18B3.2, DPRXP4, RP11-231N9.1, RP11-177N22.2, AC011933.2,
ELOCP19, RPL13P4, TUBB3P1, RP11-113K21.1, ATP5PBP1, MTND5P25, RPL7P17, RP11-326A13.3, AKAP11, RAD51AP1P1, RPL23AP55, RP11-330M2.3, AC069542.1, MTCO3P44, RPL21P136, ZNF747, RP11-269G24.7, NDUFB4P3, ZMYND19P1, SNRPCP4, RPL23AP23, RP11-365D9.1, RPS15AP16, RP11-55K22.2, OR4D10,
RP11-769N21.2, KRT8P23, RP11-382D8.3, RP11-1174L13.2, AL590762.10, RP11-677N16.1, RP3-425P12.4, RP11-330L19.2, RP11-1060J15.3, RP11-34E5.4, CTD-2012J19.1, RP11-17P16.2, C4orf17, FMO8P, COX6B1P5, RPS3AP12, FGFBP3, AMD1P3, RP11-568K15.2, CLEC4GP1, RPL12P21, RP4-800M22.2, RP11-568G11.5, RPL13P6, IGKV7-3,
SLC25A6P3, DCLK3, AC138517.4, AP1B1P1, ZFYVE26, GDF5-AS1, MTND1P11, GJB7, CLLU1, ZPLD1, VN1R65P, FNDC7, CROCCP5, QRFP, CTD-2613O8.1, FBXO28, RP11-611O2.2, TRBV18, COX6CP17, RPS16P5, MARK2P9, NT5C1B-RDH14, TRBV7-5, RP11-288K12.1, RP11-101B14.1,
MTCO3P23, AC073476.1, FABP2, RP11-662B19.1, RP11-101B14.4, CR1L, RP3-366N23.4, RPL35AP23, AC005154.8, AC125238.2, YRDCP1, RP4-744I24.4, PCDHGB9P, BCLAF1P1, ARB2BP, NEFM, PDZD9, GAPDHP59, ANKRD31, RP11-597M17.3, RP11-173A6.2, BNIP5, CTD-2218G20.1, RP11-170N16.2, KCNRG,
RP11-405L18.4, RP11-665C16.1, RP11-506B6.7, AC007919.19, RP11-271C24.3, EIF3EP2, DRC3, ALX4, CCL28, RPL23AP30, CEACAMP3, CTD-2501B8.1, RP11-797H7.1, RP11-317B17.4, OR11A1, MTND2P19, PLET1, RP11-587D21.1, RP11-10D7.5, RSL24D1P11, GOLGA2P4, RP1-128O3.5, TYW5, TACR1, RP1-261D10.1,
DUXAP7, HMGB1P44, BOLA2P2, MTND5P33, RP11-292B8.2, C15orf62, HNRNPA1P35, REDIC1, NPM1P26, TRAJ35, MTND4LP7, IL1RN, DYNLL1P2, CELA2B, DIO1, MTCO1P6, SMR3B, CTD-2010I16.1, LRRC72, C7orf25, TMEM106A, GS1-259H13.7, DDX11L8, RPS27P16, NT5CP1,
OPN1LW, HSD3BP4, RPL5P30, KCTD9P4, PTK6, RP11-136I13.2, RP11-576N17.3, RP5-966M1.7, RP11-289A15.1, RP11-231P20.6, AC008759.1, AC013444.1, RP11-330C7.4, RP11-950K24.2, OR5K2, AOC2, MTCO1P4, FTLP6, TPM3P7, PDLIM1P4, AC011530.4, RP11-430L17.1, OR7A5, ZNF775, OR2D3,
ZNF507, RP13-198D9.4, WDCP, WFDC8, MRPL53P1, RP13-580B18.1, IGHV1OR16-3, FAF2P1, MR1, COQ10BP2, RBAK-RBAKDN, RP11-541E12.1, NUTM1, AC140076.1, AC079781.7, CCDC141, IGHV5-78, ZBTB43, HECW1, TRAJ29, C16orf95, ZNF398, ZFP82, ZNF551, VSTM2A,
CFL1P1, PUS10, ZNF207, RP11-358L22.2, LA16C-431H6.6, RP11-380G5.3, ANKRD30BP1, RP11-635N19.2, CATSPERH, TRAV38-2DV8, RP11-479I16.2, PRDX3P1, DDHD1, TXNL4B, RP11-332O19.2, RP11-467H10.1, C8orf74, HMGB1P20, SLC35G5, MAGOH3P, RIMKLBP2, TRAJ46, IGHJ3, RCVRN, NT5CP2,
DPY19L2P5, TRAJ37, PRORY, GS1-388B5.3, CH17-224D4.2, STRADA, RP1-152L7.8, EREG, AC074338.4, IGKV3OR2-268, ALOX12B, UBE2D3P2, CXorf65, VPS26BP1, IQCF3, OVCH1, RP11-478C6.1, RP11-299J3.6, DHRS13, RPL23AP68, IGKV6D-21, AC007899.3, RP11-1114A5.6, DDTP1, CDKL1,
SSX6P, RPL35P3, DSC1, DEFB132, PDK1, NT5DC3, ZNF619, AC016549.1, RIBC1, ZNF506, MTCO2P30, IGKV3D-7, KPNA1, RNF138P1, AC097463.1, IGLV3-16, ZNF433, MFSD1P1, DDX11L5, AC096921.2, TRPV3, RP11-320P11.1, TRAJ2, RP11-16E23.4, AC125238.3

Transcription factor: PROX2 (prospero homeobox 2)
